MAP kinase activity
Homo sapiens, Harmonizome dataset GO Molecular Function Annotations 2023

Catalysis of the reaction: protein + ATP = protein phosphate + ADP. This reaction is the phosphorylation of proteins. Mitogen-activated protein kinase; a family of protein kinases that perform a crucial step in relaying signals from the plasma membrane to the nucleus. They are activated by a wide range of proliferation- or differentiation-inducing signals; activation is strong with agonists such as polypeptide growth factors and tumor-promoting phorbol esters, but weak (in most cell backgrounds) by stress stimuli. (Gene Ontology, GO_0004707)

Link: http://amigo.geneontology.org/amigo/term/GO:0004707
Set type: molecular function
Association: gene-molecular function associations from curated gene annotations
Measurement: association by literature curation

Genes (12):
- MAPK9 (mitogen-activated protein kinase 9)
- MAPK15 (mitogen-activated protein kinase 15)
- MAPK10 (mitogen-activated protein kinase 10)
- MAPK11 (mitogen-activated protein kinase 11)
- MAPK3 (mitogen-activated protein kinase 3)
- MAPK14 (mitogen-activated protein kinase 14)
- MAPK1 (mitogen-activated protein kinase 1)
- MAPK8 (mitogen-activated protein kinase 8)
- MAPK13 (mitogen-activated protein kinase 13)
- MAPK6 (mitogen-activated protein kinase 6)
- GPI (glucose-6-phosphate isomerase)
- MAP3K7 (mitogen-activated protein kinase kinase kinase 7)
